Organism: Homo sapiens
Source: Enrichr library IDG Drug Targets 2022
Set type: protein targets of a drug or compound
Resource: https://drugcentral.org/

Genes (12):
- CHRNA1 (cholinergic receptor nicotinic alpha 1 subunit)
- GRIA1 (glutamate ionotropic receptor AMPA type subunit 1)
- GRIA2 (glutamate ionotropic receptor AMPA type subunit 2)
- GRIA3 (glutamate ionotropic receptor AMPA type subunit 3)
- GRIA4 (glutamate ionotropic receptor AMPA type subunit 4)
- GRIN1 (glutamate ionotropic receptor NMDA type subunit 1)
- GRIN2A (glutamate ionotropic receptor NMDA type subunit 2A)
- GRIN2B (glutamate ionotropic receptor NMDA type subunit 2B)
- GRIN2C (glutamate ionotropic receptor NMDA type subunit 2C)
- GRIN2D (glutamate ionotropic receptor NMDA type subunit 2D)
- GRIN3A (glutamate ionotropic receptor NMDA type subunit 3A)
- GRIN3B (glutamate ionotropic receptor NMDA type subunit 3B)

Set: Ketamine
